Organism: Rattus norvegicus
Source: miEAA, GO Annotations indirect mature

microRNAs (1):
- rno-miR-503-5p

microRNA set: ligamentous ossification (GO:0036076)
